# L-glutamate:prephenate transaminase activity

Organism: Arabidopsis thaliana
Source: Gene Ontology annotations
Aspect: molecular function
Evidence codes: IDA direct assay; IEA electronic annotation

Catalysis of the reaction: 2-oxoglutarate + L-arogenate = L-glutamate + prephenate.

Genes annotated directly (1):
- AAT (aspartate aminotransferase): enables, IDA PMID:20883697; IDA PMID:21102469; IEA

Shown not to apply (1):
- ASP5 (aspartate aminotransferase 5): enables, IDA PMID:20883697

Identifier: GO:0033854
Synonyms: glutamate-prephenate aminotransferase activity
Parent terms: is a amino acid transaminase activity
